# cfa-miR-8811

Organism: Canis lupus familiaris
Source: miRDB v6.0
Method: targets predicted by MirTarget, scored from 50 to 100; a score above 80 is most likely real

Predicted targets, score 80 to 90 (1):
SLC35E4

Transcript models since retired from RefSeq, score 80 or more (2):
- XM_005639714
- XM_005639713
